Gene set: Nucleus of the posterior commissure
Species: Mus musculus (genes given as human orthologs)
Database: Harmonizome dataset Allen Brain Atlas Adult Mouse Brain Tissue Gene Expression Profiles
Set type: tissue
Association: gene-tissue associations by differential expression of gene across tissues
Measurement: gene expression by in situ hybridization

High expression (349):
TUBD1, AKNAD1, SLC7A13, AMTN, POPDC2, EPHA2, PRC1, C19orf18, ASB10, TTC27, HSD17B6, TNC, LHFPL2, BACE2, RFX6, SERTAD3, RLN1, NPHS1, PPIE, KNTC1, TRIP13, ACBD7, PRSS57, GDPD4, KRTDAP,
TEKTL1, MARCHF11, ADAMTS13, RWDD3, PKIB, ADGRD1, TYW1, RTP1, SLC25A34, PSMB2, TIPARP, DDX20, TSGA13, GLI3, OR52B4, LYPD6B, UPK3B, ZBBX, EPHA1, PSTPIP1, H2BC7, ODAD2, F2RL2, PCDHA5, SNX13,
NPR2, DPY19L2, LRRCC1, PCGF5, GHR, PI4KA, SNX29, TYMP, PLIN1, MGAT4C, U2SURP, SPACA7, ULK4, TRIM10, STK32B, PLCB2, OR10A2, C16orf96, POU5F1, NRIP2, FZD5, SPOUT1, DNAJC4, NXPH1, CCNE1,
PRAP1, MYO3B, LYPD6, AXIN2, FXYD3, CNIH3, ARMC3, SLC51B, ERP27, KRT75, B3GAT3, ROS1, CDH7, VGLL2, BTBD16, GRIN2D, S100A4, CLCF1, NCOA3, WRAP73, TOGARAM2, C20orf96, OR2B11, PDE6C, GPR151,
CD2, JAM3, IKZF4, MYO1H, CDA, ALK, GSTCD, TNKS, STAG2, ACTL7A, PRDM1, FAM81B, DNAJC25, AGRN, CACHD1, PYGL, GMNC, AJUBA, DOP1A, SSBP1, ZNF423, CRYGD, CFAP57, TET2, IER3,
DIPK1C, DUSP23, CSNK2A2, B4GALT5, ABCG8, GTSF1, CFAP100, ARSJ, SPP2, DSG3, C2CD4A, ADGB, GGNBP2, SERINC1, SLC25A42, NECAP2, TMEM222, ZAP70, SYS1, CDHR4, CDKL1, DHX35, PHC3, STXBP6, TACC3,
HEXIM2, RCCD1, USH2A, RCN2, NLRC5, PTH2R, ZPLD1, ZNF655, IFT43, DPEP2, PRKCQ, NEUROG3, LYG2, SPATA3, PLA2G4F, CBLN4, GIMAP1-GIMAP5, GIGYF1, CBLN2, PAQR3, LHFPL3, CTNNA3, GZMK, TAF1, FFAR2,
EXOC1, RTP2, OR6N1, MMP10, GAP43, INSL6, GABRA4, CPLANE2, HGD, ATG3, PTCHD3, BBS9, DHX36, ZNF23, TCF7L2, MROH6, DNAH6, PAX3, PCDHA1, SLC24A1, LIN37, GALNT14, MAK, FBXL13, PPP1R3F,
OSTM1, REC114, DYDC2, MED14, CLIC6, CTC1, CFAP141, GFER, DDX11, CIAO2A, EEF2KMT, MDH1B, ATG4B, RBPMS2, SLITRK6, POMT1, NEK6, KAT7, EDIL3, TTLL6, CNTNAP4, ZDHHC22, DNAJC27, ZNF689, LRCH2,
DISP3, SETX, NPAS1, USP53, OR7A17, ARMCX1, ZCCHC17, KIF27, TUBGCP3, DDX41, POFUT1, RASL11A, BEX1, GPBP1, NPR1, MPZL3, STX5, DAND5, CPXM2, WFDC5, HPF1, GNRHR, PPM1N, SNAPIN, EVA1B,
TTC19, INSC, PIRT, OR51F2, CTNNA2, CRELD1, RASGRP3, TECTA, ADGRF5, TMEM127, MEGF11, UBQLN2, SUPT16H, NINJ2, SCAF11, ODAD3, C4orf46, GRAMD2B, SLC29A1, SLC46A2, CEBPG, DNM2, OXNAD1, MRGBP, AGXT2,
VWC2L, COBLL1, DCTN2, ZNF628, NUDT13, PLCXD2, CDC7, SPTAN1, PAX1, MBD6, NTNG1, CEP112, PPP1R3B, GNAT2, KLHL11, PPIL6, SLC39A11, RIMOC1, KIZ, EPHA8, GPT2, HMCN1, DALRD3, CBLN1, TEKT4,
REG1B, CFAP43, SERPINB12, MYCBP, ZBTB4, AS3MT, SLC6A7, CEMIP2, CDHR5, RBM28, SPATA33, CFAP157, HTR4, ZNRF4, FZD6, POLR3B, SLFNL1, VDR, ZCCHC7, SERPINB9, KLRB1, MRPL9, ENKUR, NMNAT2, MYNN,
SNAP47, RAB3C, FAM185A, SLC36A4, NALCN, SLC25A18, DNAJC6, CACFD1, CEP43, ATP6V0C, CD44, IL4R, RRAS, NFKB2, SPRY4, NXT2, GPR132, MED12L, SERPINB4, ARID1B, DLC1, TUBAL3, RAD51B, PKD2L2

Low expression (324):
FAIM, OR5A1, OR13A1, SPTLC3, MEI1, ZNF691, TXK, DMP1, SDF2L1, DEPP1, CCDC42, DHX29, UGT2B10, ZG16, LRCH4, CHD1, TBXA2R, MRC2, OOSP2, ALOX12B, ZNF580, TSTD1, ZNF770, GFUS, C1orf146,
CST9L, ACSS3, NUFIP1, CRH, NUAK1, GUCA1B, ADRA2A, FHL2, CRP, HAO1, OTOR, DHX34, EPX, MEGF10, ITIH1, C1orf35, LCK, EMILIN2, FAM124B, TRDN, C5orf47, MRGPRX3, FEM1A, F9, URB2,
CD302, OVCA2, ZNF362, CXCR3, TOMM40L, RAB2B, ROR1, BOLL, CYTH4, BRMS1, INHBC, COL23A1, GDF9, OR13G1, CDCP2, RBBP8, ESRP2, STON2, TMPRSS5, GPRC6A, RNF40, CASP8, IL7, OCM, TMUB1,
TBCK, TM6SF1, TSC22D2, POLD3, TAP2, BTG3, PROCR, THOP1, THG1L, PPM1D, SLC14A2, HS1BP3, MCEE, APLF, PRR23A, PGR, FBP2, STX19, DLX2, RAB19, HSD17B2, FBN1, ARFIP1, SPON2, ATF3,
PAFAH2, F2, HOXD3, ADH7, ADA, SHBG, RMND5B, AGPS, DKKL1, CLIC5, PDZK1IP1, RRP36, IAPP, ZNF654, RSPO2, NAA30, IPMK, NXNL2, MUC6, GSTM5, USP51, KCNE2, NOP9, ACYP1, TMEM219,
SLC44A5, OTOL1, PDPN, LRRC8E, AMZ1, STN1, AGFG2, HTR3B, TAS2R46, PPP1R14D, GPN2, LRRIQ1, TNN, BCHE, NRTN, CANT1, INO80C, MAML3, SPMIP8, STEAP1, MS4A5, SLC7A6OS, GSDMA, IL16, NIPSNAP3A,
CD4, IGF2BP3, PSMD10, EXOSC6, CPN2, BTN1A1, FGD2, CENPI, PIPOX, CNTD1, GAB2, SH3BGRL, FLJ22184, HOXC13, ARAP1, STRA6, TMPRSS6, CCDC70, SF3A1, ADGRA3, PDE11A, TRIM25, LRRC26, DNASE2, ETV3,
PTGES3L, GDF2, TLR8, HSPB2, COL7A1, MYH3, TMEM267, ZDHHC3, OLFML2B, ZBTB22, CCS, PRSS12, CLDN6, AFP, NQO2, QPCT, NEUROG2, NIFK, MS4A6A, SATB2, TCAF2, ZNF658, MMS22L, FAHD1, CREB3L3,
MAPKAP1, CCRL2, XPA, RAB7B, NAT2, MMP21, SCGB1A1, APOC2, ALOX5AP, RAB7A, SLC16A14, TRMT9B, LDB2, HOMER3, TMEM215, ZIC4, SYNRG, PDIA3, BCL2L10, FKBP14, PIEZO2, RASL12, HTRA1, CD70, ACKR4,
CENPQ, EEF1D, SLC44A3, RAB17, PPP1R14B, TSPAN31, TMEM237, BSND, NLRP10, YAP1, EIF2AK1, S100A9, TADA2A, GPR174, SERTAD1, POLR2E, MARVELD3, GJB5, RNF139, VILL, PRKCI, MTHFS, MTMR9, CETN1, MIDEAS,
LRRK2, CYREN, RAD54B, INSRR, ADORA2B, PLEKHO2, LCP1, GPAM, YIPF7, TMEM69, RNASE4, KIFC1, TXN, ANKRD33B, CREM, VIL1, MFAP2, DMRT2, FUT1, MPO, GP1BA, MTX1, TMEM9B, PCDHB3, PRKD3,
UBA7, MTHFD1L, CPSF4L, PNPLA1, NFXL1, C11orf97, LNX2, HEPH, BHLHA15, NIBAN1, HABP2, VPS37B, DCAF4, SCP2, ITIH4, TECRL, SLC35A4, S1PR4, IFNGR2, CNOT4, KIF12, ANTXRL, NR2F2, TKFC, PACRGL,
TIMD4, KERA, FNDC3B, FAM171A2, PARP3, TMC2, MMP11, ADAT2, ZBP1, FAM78A, ANKRD2, RMDN3, ZNF274, PCDHAC1, PI15, HTR3A, BBLN, KMO, TRMT6, BAZ2A, MRPS18C, CRYGB, MAPRE1, TSPAN13
